chemical compound accumulation: increased (phosphatidylinositol)
Saccharomyces cerevisiae S288C, Saccharomyces Genome Database phenotype annotations

Parent terms: is a chemical compound accumulation: increased

Genes whose perturbation gives this phenotype (11):
- PGS1 (CDP-diacylglycerol--glycerol-3-phosphate 3-phosphatidyltransferase): null, classical genetics, increased mitochondrial accumulation of phosphatidylinositol PMID:23042293
- TAZ1 (lysophosphatidylcholine acyltransferase): null, classical genetics PMID:28188263
- PHO86 (Pho86p): null, classical genetics, level of phosphatidylinositol increased relative to wt cells PMID:32462239
- CDC7 (serine/threonine protein kinase CDC7): conditional, classical genetics PMID:6337878; conditional, classical genetics, G1 arrest PMID:6337878
- ATG15 (triglyceride lipase ATG15): null, classical genetics PMID:27543826
- OPI3 (bifunctional phosphatidyl-N-methylethanolamine N-methyltransferase/phosphatidyl-N-dimethylethanolamine N-methyltransferase): null, classical genetics, nitrogen starvation, increase in PI levels in the null mutant grown in nitrogen-starvation media; partially reversed by t PMID:36300838
- UPS1 (Ups1p): null, classical genetics, increase in the phosphatidylinositol content of ER-enriched membranes of the null mutant PMID:33497623
- PHO84 (phosphate transporter PHO84): null, classical genetics, level of phosphatidylinositol increased relative to wt cells PMID:32462239
- PHO87 (SPX domain-containing inorganic phosphate transporter): null, classical genetics, level of phosphatidylinositol increased relative to wt cells PMID:32462239
- OXA1 (membrane insertase OXA1): null, classical genetics PMID:17976194
- PSD1 (phosphatidylserine decarboxylase 1): null, classical genetics PMID:17976194
